Organism: Homo sapiens
Source: Harmonizome dataset TargetScan Predicted Nonconserved microRNA Targets
Set type: microRNA
Association: target gene-microRNA associations predicted using nonconserved miRNA seed sequences
Measurement: association by computational motif search

Genes (476):
SEC22C, RTKN2, DCUN1D5, ZFY, HCCS, TMEM14C, DHX33, CCDC66, ABCA9, EGFL6, TNFSF8, SWSAP1, OTUD6B, POLR1B, ACTBL2, PENK, FAM9C, AADAC, KLHL20, CRISP1, TUT4, CNEP1R1, USP1, MAGT1, MTSS1,
ATG10, TXNRD3, GPR34, CLPX, LGALS8, CD300LG, KLHL35, VPS29, CRELD2, GPR180, RPS16, RWDD3, ZNF619, AIFM2, MRS2, ABCD3, OR2L13, NXT2, TEK, CD1C, RAB11FIP2, PLG, FUS, IL20, TES,
CEP85L, FBXO34, ART3, TMEM14B, TP53BP1, TMEM231, CXCL9, ANKRD31, BAG1, CEP128, ACP1, IGFBP1, PARP3, DDX52, MAPK1, PGLYRP4, WDR37, AMN1, CNTNAP3B, CNOT7, DEPTOR, ZNF22-AS1, CASP6, TUSC1, LVRN,
ZNF611, ZNF558, WLS, BST1, PDGFC, GPR65, RAPGEF6, METTL21C, CAND1, ZNF841, FKBP7, BLOC1S5, NPY1R, HINT3, CSKMT, PKHD1L1, EIF2B5, ADAT2, RBPMS2, NUDCD1, PTGS2, LINC01465, ZNF616, MYO1B, UTY,
ZNF501, RRP15, IL24, BEAN1, UBE2C, RNF187, SLC35A5, P2RY13, MSR1, ZNF398, ZNF595, FOXRED2, KIF11, GABRA6, PDE1C, PCDHB4, UCHL5, HNRNPLL, DISC1, ATP5MJ, ARPP19, SSTR2, TRMT10A, SYCP1, MYL12B,
MET, DCUN1D3, ARPP21, PDGFD, MMRN1, PLPP3, RHPN2, INAVA, AGL, TCTN3, MAT2B, SNAPC1, PCDH20, ZNF626, RPS6KB1, IRAK1BP1, EXD2, SPRYD7, FH, LEAP2, PCDH11Y, GTF2H1, SAMD3, PCDH11X, NIPA2,
C1orf185, DDIT3, RFFL, EIF3A, C8orf34, VWA5A, COG2, KANK2, GTF2F2, SMCHD1, ACADM, VCF2, EIF3B, DBT, SLC25A36, TMEM87A, NECTIN1, ACSL3, NUP160, FBXL20, LBR, SANBR, NEDD1, KCTD3, STARD5,
XPA, TMEM87B, ATG2B, CD2AP, TNFRSF19, NUTM2D, SLITRK6, PIK3C2G, TMEM128, UBL3, ANKS1B, KRT73, HNRNPL, ZDHHC20, DAZ2, SEC14L2, DAZ3, THSD7B, CLEC7A, PLA2R1, CD46, MPZL2, KIF23, RBM26, MEGF9,
RPL35A, THUMPD1, WFDC8, SGO2, HOOK1, ZNF28, DAZ4, TBC1D10A, DAZ1, MMP13, SLC6A14, ZNF831, NLE1, RPL37, ANKRD17, CXCL3, DPPA3, FAM149B1, LDB2, FRG2C, CR1, ZWILCH, PLXNA4, PHYHIPL, BTF3L4,
STX17, ZNF799, CENPN, ARMC8, CSF2RB, FCHO2, NCKAP1, GLG1, PAAF1, CENPC, CGGBP1, APAF1, CARD16, HOOK3, VCPKMT, FRG2, HSPA13, SMNDC1, OAS2, FEZ2, LIN52, SMC2, UST, CDKL2, TMEM161B,
KIF1B, FBXO5, CD200R1, UBLCP1, CYB5D1, LEPROTL1, PIGK, OCLN, ZNF443, CCDC34, CYB561, LCORL, CNTN3, NETO1, ZMYM1, CYP2C8, TBC1D32, TFAM, ITGAV, MMAA, COX6A1, AHCTF1, ARHGEF28, ORC4, MICU3,
UPP2, BAGE, CXCR4, IL13, PDE5A, POPDC3, FSTL1, TMEM267, KLF3, HDAC8, SPG21, EEPD1, PDK4, EPHA3, LANCL2, UPF3A, RNF114, TRAPPC2, CDC23, LPP, SERPINB9, GRM8, SERBP1, MAP7D2, MIS12,
ZBTB1, ZNF680, MPEG1, ITGA4, C3orf80, GNAI1, PCDHA9, PTP4A1, UBXN8, PIGX, CAV2, F2RL2, SLAIN2, COL4A1, AACS, ZC3H11A, GZMK, KDELR3, ARHGAP21, ZNF709, MOB1B, SLC25A24, NTN4, XIRP2, USP18,
ASTN2, ABRA, PALS1, CLN6, ANXA2R, SLC1A2, PPP6C, CXCL6, ETV3, GLRB, PLCL1, BEX4, CAAP1, PLCH1, ZNF721, HIF3A, ERICH3, NEDD4, ADGRA3, SERPINB11, ZNF322, CASQ1, NEK5, BAIAP2, CUBN,
RC3H1, SESTD1, ADORA3, EPB41L5, GPCPD1, SLC24A3, NAP1L3, SART3, KCNMB2, ISL2, NOL6, FILIP1L, ABCD2, NUP98, G3BP2, UBR3, KGD4, SEMA3C, ENTPD1, KLB, PARD3, GOLM1, SH2D1B, FZD3, WDR7,
GSTCD, PAPOLG, TMPRSS11D, TWSG1, SNX30, SYNPO2, HSP90AB1, PRKDC, ZNF684, RPS20, FBXO28, UGT3A1, SERHL2, TRIM21, SREK1IP1, CUL4B, C1orf53, CHRDL1, GFOD1, MAP9, GATB, TCHP, SAR1A, HBEGF, LCOR,
B3GNT5, PNN, TSFM, CISD2, ZNF697, AKAP19, VEGFA, AARD, TIMM8A, MCM6, GNB4, DCTN5, TRIM44, HACD4, MAP3K7, ASB8, TDRP, NOL8, GALR1, MORN4, REPS2, MID1, PCDH17, TXNDC9, SHTN1,
B4GALT6, MTFMT, GRHL1, CEP72, SDHAF3, NAP1L2, JCAD, L2HGDH, MUC15, ZNF706, ZBTB10, TCTN2, BRD7, HIVEP2, NEDD9, RAB29, TRIP11, N4BP2L1, SPRING1, PDXK, GNA13, PRDM1, HDDC2, ASXL1, NIPSNAP2,
HEY1, KDM5A, SAMSN1, ZNF587, RAB20, EFCAB14, USP42, ZFP36, PCDHB11, CSPP1, ADAMTS3, EMSY, HMBOX1, ANKRD22, PHTF2, FZD6, VIPR1, NAV3, PELI1, OSBPL10, OGN, NCOA6, KATNBL1, ARLN, GYPA,
PNPLA4

Gene list: hsa-miR-381
microRNA 381. microRNAs (miRNAs) are short (20-24 nt) non-coding RNAs that are involved in post-transcriptional regulation of gene expression in multicellular organisms by affecting both the stability and translation of mRNAs. miRNAs are transcribed by RNA polymerase II as part of capped and polyadenylated primary transcripts (pri-miRNAs) that can be either protein-coding or non-coding. The primary transcript is cleaved by the Drosha ribonuclease III enzyme to produce an approximately 70-nt stem-loop precursor miRNA (pre-miRNA), which is further cleaved by the cytoplasmic Dicer ribonuclease to generate the mature miRNA and antisense miRNA star (miRNA*) products. The mature miRNA is incorporated into a RNA-induced silencing complex (RISC), which recognizes target mRNAs through imperfect base pairing with the miRNA and most commonly results in translational inhibition or destabilization of the target mRNA. The RefSeq represents the predicted microRNA stem-loop. [provided by RefSeq, Sep 2009] (NCBI Entrez Gene Database, 494330)
Link: http://www.targetscan.org/cgi-bin/targetscan/vert_70/targetscan.cgi?mirg=hsa-miR-381
